# Pamine

Organism: Homo sapiens
Source: DSigDB
Evidence: approved drug, PubChem bioassay activity

Targets (4):
- CHRM1 (cholinergic receptor muscarinic 1)
- CHRM3 (cholinergic receptor muscarinic 3): Ki 0.000158 uM
- CHRM4 (cholinergic receptor muscarinic 4)
- CHRM5 (cholinergic receptor muscarinic 5)
